Organism: Homo sapiens
Source: GenCC gene-disease validity submissions

Genes (1):
- SHH (sonic hedgehog signaling molecule): definitive (autosomal dominant, G2P) PMID:12503095

Disease: microphthalmia, isolated, with coloboma 5
Identifier: MONDO:0012709
